Organism: Gallus gallus
Source: miEAA, miRBase Seed family mature

microRNAs (1):
- gga-miR-1651-3p

microRNA set: UGCUUUU
